long-term associative olfactory memory defective
Caenorhabditis elegans, WormBase phenotype annotations

Animals are deficient in their recalled and repeated responses to olfactory stimuli they are exposed to during learning and memory paradigms over the long term, compared to controls. Long-term associative memory is memory that lasts for hours to days after the associative learning (training) event(s).

Identifier: WBPhenotype:0002567
Parent terms: is a associative memory defective; is a long-term associative olfactory memory phenotype

Genes whose perturbation gives this phenotype (1):
- crh-1 (CREB homolog crh-1): (allele) WBPaper00036296
